PTGIR (Homo sapiens): relations recorded in curated interaction databases

PTGIR interacts with ADCY10 (HPRD) [PMID 10446129]; ANO5 (IntAct/BioGRID) [PMID 28514442, 33961781]; ARL5B (IntAct/BioGRID) [PMID 28514442]; ATG9A (IntAct/BioGRID) [PMID 28514442, 33961781]; ATP11C (IntAct/BioGRID) [PMID 28514442, 33961781]; ATP2B2 (IntAct/BioGRID) [PMID 28514442, 33961781]; ATP6V0A1 (IntAct/BioGRID) [PMID 28514442]; CANX (BioGRID) [PMID 21223948]; DNAAF5 (IntAct/BioGRID) [PMID 28514442, 33961781]; DNAJC18 (IntAct/BioGRID) [PMID 28514442, 33961781]; DPH6 (IntAct/BioGRID) [PMID 28514442, 33961781]; EDA (IntAct/BioGRID) [PMID 28514442, 33961781]; FAM8A1 (IntAct/BioGRID) [PMID 28514442, 33961781]; FLVCR1 (BioGRID) [PMID 33961781]; FZD2 (IntAct/BioGRID) [PMID 28514442, 33961781]; GHRL (BioGRID) [PMID 18573679]; GJC1 (IntAct/BioGRID) [PMID 28514442, 33961781]; GK (IntAct/BioGRID) [PMID 28514442, 33961781]; GLMN (IntAct/BioGRID) [PMID 28514442, 33961781]; GNA11 (HPRD) [PMID 10446129]; GNAQ (BioGRID/HPRD) [PMID 10446129, 11895442]; GNAS (BioGRID/HPRD) [PMID 11895442, 12488443, 16114876, 16352729, 16460020]; GP1BB (IntAct/BioGRID) [PMID 28514442]; GPAA1 (IntAct/BioGRID) [PMID 28514442]; HMGCR (IntAct/BioGRID) [PMID 28514442, 33961781].
PTGIR interacts with HSPA8 (IntAct/BioGRID) [PMID 28514442]; LNX1 (BioGRID) [PMID 22889411]; LRRC8E (IntAct/BioGRID) [PMID 28514442, 33961781]; MFAP3 (IntAct/BioGRID) [PMID 28514442, 33961781]; MFSD8 (IntAct/BioGRID) [PMID 28514442, 33961781]; MTX3 (IntAct/BioGRID) [PMID 28514442, 33961781]; NDFIP1 (BioGRID) [PMID 33961781]; NHERF4 (BioGRID) [PMID 22884631]; NR2F2 (IntAct/BioGRID) [PMID 28514442, 33961781]; OSBPL8 (IntAct/BioGRID) [PMID 28514442]; PCDH10 (IntAct/BioGRID) [PMID 28514442, 33961781]; PDE6D (BioGRID/HPRD) [PMID 16527812]; PDXDC1 (IntAct/BioGRID) [PMID 28514442, 33961781]; PDZK1 (BioGRID) [PMID 21653824]; PIGN (IntAct/BioGRID) [PMID 28514442, 33961781]; PKD2 (IntAct/BioGRID) [PMID 28514442, 33961781]; PRKCA (BioGRID/HPRD) [PMID 9722557]; RAB11A (BioGRID) [PMID 18832025, 21653824]; RAB5A (BioGRID) [PMID 18498773]; SLC12A2 (IntAct/BioGRID) [PMID 28514442, 33961781]; SLC12A6 (IntAct/BioGRID) [PMID 28514442, 33961781]; SLC12A7 (IntAct/BioGRID) [PMID 28514442, 33961781]; SLC12A9 (IntAct/BioGRID) [PMID 28514442, 33961781]; SLC15A4 (IntAct/BioGRID) [PMID 28514442, 33961781]; SLC25A46 (IntAct/BioGRID) [PMID 28514442].
PTGIR interacts with SLC29A1 (IntAct/BioGRID) [PMID 28514442, 33961781]; SLC30A1 (IntAct/BioGRID) [PMID 28514442, 33961781]; SLC47A1 (IntAct/BioGRID) [PMID 28514442]; SLC4A2 (IntAct/BioGRID) [PMID 28514442, 33961781]; SLC6A8 (IntAct/BioGRID) [PMID 28514442, 33961781]; SLC7A2 (IntAct/BioGRID) [PMID 28514442]; SLC9A1 (IntAct/BioGRID) [PMID 28514442, 33961781]; SNX14 (IntAct/BioGRID) [PMID 28514442]; STEAP3 (IntAct/BioGRID) [PMID 28514442]; STK39 (IntAct/BioGRID) [PMID 28514442, 33961781]; TBXA2R (BioGRID) [PMID 15471868, 20522800, 23493750]; TMEM179B (IntAct/BioGRID) [PMID 28514442, 33961781]; TMEM63A (IntAct/BioGRID) [PMID 28514442, 33961781]; TMEM63B (IntAct/BioGRID) [PMID 28514442, 33961781]; TTYH3 (IntAct/BioGRID) [PMID 28514442, 33961781]; TUBGCP2 (IntAct/BioGRID) [PMID 28514442]; UGCG (IntAct/BioGRID) [PMID 28514442, 33961781]; VMP1 (BioGRID) [PMID 33961781]; XKR8 (IntAct/BioGRID) [PMID 28514442, 33961781]; XPR1 (IntAct/BioGRID) [PMID 28514442, 33961781]; YIPF4 (IntAct/BioGRID) [PMID 28514442].